Compound: SB-254169
Species: Homo sapiens
Database: Probes & Drugs

Targets (8):
- CSNK1D (casein kinase 1 delta): inhibitor; biochemical pActivity 6.4
- CSNK1E (casein kinase 1 epsilon): inhibitor; biochemical pActivity 6.06
- MAPK14 (mitogen-activated protein kinase 14): inhibitor; biochemical pActivity 6.18
- MAPKAPK2 (MAPK activated protein kinase 2): inhibitor; biochemical pActivity 6.21
- NNT (nicotinamide nucleotide transhydrogenase): inhibitor; biochemical pActivity 5.81
- NQO1 (NAD(P)H quinone dehydrogenase 1): inhibitor; biochemical pActivity 6.95
- RAB5C (RAB5C, member RAS oncogene family): inhibitor; biochemical pActivity 6.95
- VDAC3 (voltage dependent anion channel 3): inhibitor; biochemical pActivity 5.75
